Organism: Mus musculus
Source: Gene Ontology annotations
Aspect: biological process
Evidence codes: IEA electronic annotation; ISO sequence orthology

Genes annotated directly (1):
- Egr1 (early growth response 1): involved in, IEA; ISO

Further genes annotated to more specific terms (23):
Cdkn2a, Rela, Tollip, Mul1, Gnl3l, Pias3, Pias4, Park7, Sae1, Fscb, Gnl3, Rasd2, Capn3, Pias1, Ctnnb1, Uba2, Hmg20a, Hmg20b, Arnt, Rwdd3, Ahrr, Traf7, Hdac4

GO term: regulation of protein sumoylation
Any process that modulates the frequency, rate or extent of the addition of SUMO groups to a protein.
Identifier: GO:0033233
Synonyms: regulation of sumoylation
Parent terms: is a regulation of protein modification by small protein conjugation or removal
Regulates: regulates protein sumoylation
Child terms with annotated genes: negative regulation of protein sumoylation (9); positive regulation of protein sumoylation (15)
